Branchial anomaly
Homo sapiens, Human Phenotype Ontology gene annotations

Congenital developmental defect arising from the primitive branchial apparatus.

Identifier: HP:0009794
Synonyms: Abnormality of branchial apparatus; Abnormality of branchial arch; Branchial abnormality; Branchial anomalies
Parent terms: is a Abnormal neck morphology
Child terms with annotated genes: Branchial fistula (11); Branchial cyst (6); Branchial sinus (5)

Genes with this phenotype in their diseases (7):
- SF3B2 (splicing factor 3b subunit 2): craniofacial microsomia 1 (OMIM:164210)
- SIX5 (SIX homeobox 5): BOR syndrome (ORPHA:107, frequent)
- WAC (WW domain containing adaptor with coiled-coil): Facial dysmorphism-developmental delay-behavioral abnormalities syndrome due to WAC point mutation (ORPHA:466950, occasional)
- TFAP2A (transcription factor AP-2 alpha): branchiooculofacial syndrome (OMIM:113620)
- EYA1 (EYA transcriptional coactivator and phosphatase 1): BOR syndrome (ORPHA:107, frequent)
- SIX1 (SIX homeobox 1): BOR syndrome (ORPHA:107, frequent)
- HNRNPK (heterogeneous nuclear ribonucleoprotein K): Neurodevelopmental disorder-craniofacial dysmorphism-cardiac defect-skeletal anomalies syndrome due to a point mutation (ORPHA:453504, occasional); Neurodevelopmental disorder-craniofacial dysmorphism-cardiac defect-skeletal anomalies syndrome due to 9q21.3 microdeletion (ORPHA:352665, occasional)

Further genes annotated to more specific terms (12):
- SIN3A (SIN3 transcription regulator family member A)
- PUF60 (poly(U) binding splicing factor 60)
- BCR (BCR activator of RhoGEF and GTPase)
- KMT2D (lysine methyltransferase 2D)
- MAPK1 (mitogen-activated protein kinase 1)
- POLR1D (RNA polymerase I and III subunit D)
- POLR1B (RNA polymerase I subunit B)
- KDM6A (lysine demethylase 6A)
- POLR1C (RNA polymerase I and III subunit C)
- CRKL (CRK like proto-oncogene, adaptor protein)
- RPL10 (ribosomal protein L10)
- TCOF1 (treacle ribosome biogenesis factor 1)
